PFOCR Pathways 2023
Organism: Homo sapiens
Source: Enrichr
Each entry lists genes read from a pathway figure of a published paper.

PMC6895510 F1: NOTCH1, FOXC2, FOXC1, VWF, GFAP
PMC6902440 F4: TGFB1, LATS2, LATS1, TAFAZZIN, MST1, PTEN
PMC3069932 F9: SMAD3, SMAD2, MMP2, TIMP1, NODAL
PMC6904929 F2: TLR2, MYD88, TRAF6, TLR9, TLR4
PMC6905465 F2: RAD51, BAX, ATM, CDC25A, FANCE, ATR
PMC6908429 F4: CXCL10, IL6, SYK, TRAF6, TRAF2
PMC83901 F8: IRF1, STAT1, IFNG, CIITA, JAK1, JAK2
PMC5601256 F3: ZAP70, LCK, SYK, FYN, GRB2, RAE1, VAV1
PMC86258 F8: IL5, IL15, GAB2, GRB2, SHE, IL3
PMC86511 F9: SMAD3, SMAD2, SMAD5, SMAD4, SMAD1, RUNX2
PMC89003 F2: STAT1, IFNGR1, STAT2, IRF9, TYK2, JAK1, IFNAR2, JAK2
PMC94662 F1: COQ5, COQ3, COQ2, COQ7, COQ6
PMC96649 F4: IRF1, STAT1, NOS2, JAK1, JAK2
PMC98951 F2: IRF1, STAT1, STAT2, TYK2, JAK1
PMC7676225 F6: GSK3B, APC, RHEB, TBC1D7, TSC2, TSC1, MTOR
PMC8000263 F1: POR, GPX4, LPCAT3, PEBP1, ACSL4, ADA
PMC7797432 F2: SFRP2, GSK3B, APC, DVL3, MITF, BRAF
PMC6955051 F3: IL33, MYD88, TH, IRAK2, IRAK1, VCAM1, ICAM1
PMC7858612 F2: PCBP2, LPCAT3, ACSL4, ADA, STEAP3
PMC6584411 F7: CDK6, MMP2, CDH2, CDK4, CDK2, MMP9
PMC7142844 F8: CCNB1-PS, MLH1, CCNB1, MGMT, MYC, CDK2, TP53, SNRPG
PMC7485387 F3: EGR1, CYP27B1, CYP24A1, TRPV5, MAK, FGFR1, FGF23
PMC7452966 F1: GLDC, PSAT1, MAT2A, PRMT5, EIF2A, ATF4
PMC7843579 F8: TH, PRKCD, ADM, DRD2, MTOR, C2
PMC7879635 F9: CD63, CD9, CD27, CBLB, NGF, CBL
PMC7245796 F4: ACLY, PIGQ, PGM3, OGT, UAP1, EZH2, GPI, PDC
PMC7304783 F6: CYLD, BAD, MAK, LRP6, PTEN, DKK1
PMC4836210 F4: ENDOG, APAF1, TRADD, BAX, FADD, BID
PMC8009543 F1: MYD88, MAVS, CAT, MFN2, TXNIP, NLRP3
PMC7727191 F3: SMAD3, SRC, MMP2, MMP9, CD44, MDM2
PMC7040165 F1: SON, GAK, LIF, NANOG, NODAL, SMAD9
PMC3035137 F2: TLR2, MYD88, MAL, HFE, TLR4, TLR3
PMC7924631 F1: XBP1, CRTC2, CD14, TLR4, FOXO1
PMC7309952 F6: BIK, POR, PIK3CA, MYC, BCL2L1, BAX, TP53, BID
PMC7560080 F3: TLR2, TLR1, MYD88, NLRP3, TLR6, TLR4, CD44
PMC4358122 F5: RHEB, TSC2, TSC1, PLD1, MTOR
PMC3255710 F2: RHEB, ULK2, TSC2, ULK1, AMBRA1, MTOR, ATG13
PMC3764601 F4: RAD51, SPO11, MSH5, MRE11, RTEL1, RAD50
PMC3257109 F3: BMPR2, SMAD5, SMAD4, LIMK1, TRIO, SMAD1, BMP7
PMC7582278 F6: MAP3K1, VEGFC, PI3, PDGFB, SFTPA1, IKBKG
